RPGRIP1 (Homo sapiens): relations recorded in curated interaction databases

RPGRIP1 interacts with ACADSB (IntAct/BioGRID) [PMID 26638075]; ADSL (IntAct/BioGRID) [PMID 26638075]; AEN (IntAct/BioGRID) [PMID 25416956]; BRCA1 (BioGRID) [PMID 22990118]; CBX8 (IntAct/BioGRID) [PMID 25416956]; CCDC146 (IntAct/BioGRID) [PMID 25416956]; CCDC22 (IntAct/BioGRID) [PMID 26638075]; CEBPA (BioGRID) [PMID 17082780]; CEP131 (IntAct/BioGRID) [PMID 26638075]; CEP85 (IntAct/BioGRID) [PMID 26638075]; CHCHD3 (IntAct/BioGRID) [PMID 25416956]; COMMD2 (IntAct/BioGRID) [PMID 26638075]; CSPP1 (IntAct/BioGRID) [PMID 25416956, 26638075]; DLG5 (IntAct/BioGRID) [PMID 26638075]; DPPA4 (IntAct/BioGRID) [PMID 25416956]; ECD (IntAct/BioGRID) [PMID 26638075]; ENTR1 (IntAct/BioGRID) [PMID 26638075]; FAM74A4 (IntAct/BioGRID) [PMID 25416956]; FAM74A6 (IntAct) [PMID 25416956]; FEM1C (IntAct/BioGRID) [PMID 25416956]; GATAD2B (IntAct/BioGRID) [PMID 25416956]; GPATCH1 (IntAct/BioGRID) [PMID 26638075]; HAUS6 (IntAct/BioGRID) [PMID 26638075]; HAUS8 (IntAct/BioGRID) [PMID 26638075]; HEYL (IntAct/BioGRID) [PMID 25416956].
RPGRIP1 interacts with HSD17B4 (IntAct/BioGRID) [PMID 26638075]; IBTK (IntAct/BioGRID) [PMID 26638075]; IFT74 (IntAct/BioGRID) [PMID 26638075]; IPO5 (IntAct/BioGRID) [PMID 26638075]; IPO7 (IntAct/BioGRID) [PMID 26638075]; IPO8 (IntAct/BioGRID) [PMID 26638075]; IPO9 (IntAct/BioGRID) [PMID 26638075]; IQCE (IntAct/BioGRID) [PMID 24722188]; KIAA1671 (IntAct/BioGRID) [PMID 26638075]; KIF14 (IntAct/BioGRID) [PMID 26638075]; MAGEB2 (IntAct/BioGRID) [PMID 25416956]; METTL25 (IntAct/BioGRID) [PMID 27173435]; MRTFA (IntAct/BioGRID) [PMID 26638075]; NAP1L1 (IntAct/BioGRID) [PMID 26638075]; NAP1L4 (IntAct/BioGRID) [PMID 26638075]; NEK4 (IntAct/BioGRID) [PMID 26638075, 27173435]; NPHP4 (IntAct/BioGRID/HPRD) [PMID 16339905, 21224891, 25018096, 26638075]; OFD1 (IntAct/BioGRID) [PMID 26638075]; PCM1 (IntAct/BioGRID) [PMID 26638075]; PRKAG3 (BioGRID) [PMID 31900314]; PTF1A (BioGRID) [PMID 25355311]; RBM15 (BioGRID) [PMID 26638075]; RBM8A (IntAct/BioGRID) [PMID 26638075]; RET (BioGRID) [PMID 26638075]; RNF6 (BioGRID) [PMID 26871637].
RPGRIP1 interacts with RPGR (IntAct/BioGRID/HPRD) [PMID 10958647, 10958648, 25416956, 25910212, 26638075, 27173435 and 1 more]; RPP25L (IntAct/BioGRID) [PMID 25416956]; SCNM1 (IntAct/BioGRID) [PMID 25416956]; SLC2A1 (IntAct/BioGRID) [PMID 30021884]; SPATA7 (IntAct) [PMID 29899041]; TBC1D7 (IntAct/BioGRID) [PMID 25416956]; TFE3 (IntAct) [PMID 17353931]; TFPT (IntAct/BioGRID) [PMID 25416956]; TNRC6B (IntAct/BioGRID) [PMID 26638075]; TP53BP2 (IntAct/BioGRID) [PMID 26638075]; TRIB3 (IntAct/BioGRID) [PMID 25416956, 25910212]; TRIM37 (IntAct/BioGRID) [PMID 26638075]; UNC45A (IntAct/BioGRID) [PMID 26638075]; WDR83 (IntAct/BioGRID) [PMID 26638075]; ZNF337 (IntAct/BioGRID) [PMID 25416956]; ZNF417 (IntAct/BioGRID) [PMID 25416956]; ZNF564 (IntAct/BioGRID) [PMID 25416956]; ZNF688 (BioGRID) [PMID 26871637]; ZNF785 (BioGRID) [PMID 26871637].
RPGRIP1 is in a complex with SPATA7 (CORUM) [PMID 25398945].